Gene set: Aspiration Pneumonitis
Species: Homo sapiens
Database: Harmonizome dataset DisGeNET Gene-Disease Associations
Description: A pneumonia that is defined as an acute lung injury after the inhalation of foreign material such as regurgitated acidic gastric contents, petroleum products and laxative oils. This syndrome occurs in patients who have a marked disturbance of consciousness such as that resulting from a drug overdose, seizures, a massive cerebrovascular accident, or the use of anesthesia. Aspiration of gastric contents results in a chemical burn of the tracheobronchial tree and pulmonary parenchyma, causing an intense parenchymal inflammatory reaction. The disesae has_symptom non-productive cough, has_symptom tachypnea, has_symptom bronchospasm, has_symptom bloody sputum, has_symptom frothy sputum, or has_symptom respiratory distress, 2-5 hrs after aspiration. (Human Disease Ontology, DOID_3240)
Link: https://www.disgenet.org/browser/0/1/0/C1761609
Set type: disease
Association: gene-disease associations curated from genetic association studies
Measurement: genetic association by data aggregation from genome-wide association and other genetic association studies

Genes (12):
ACE, ALB, CAT, CRP, DPP4, ESD, IL1B, KDR, MECP2, MYH2, NLRP3, TAC1
